microRNA set: interleukin-1-mediated signaling pathway (GO:0070498)
Species: Rattus norvegicus
Database: miEAA, GO Annotations indirect mature

microRNAs (7):
- rno-miR-146a-5p
- rno-miR-199a-5p
- rno-miR-203a-3p
- rno-miR-21-5p
- rno-miR-27a-3p
- rno-miR-29a-3p
- rno-miR-351-3p
